GO term: L-alanine:glyoxylate transaminase activity
Species: Canis lupus familiaris
Database: Gene Ontology annotations
Description: Catalysis of the reaction: L-alanine + glyoxylate = pyruvate + glycine.
Identifier: GO:0008453
Synonyms: alanine-glyoxylate aminotransferase activity; alanine-glyoxylate transaminase activity
Parent terms: is a L-alanine:oxo-acid transaminase activity
Aspect: molecular function
Evidence codes: IBA biological aspect of ancestor; IEA electronic annotation

Genes annotated directly (2):
- AGXT (alanine--glyoxylate and serine--pyruvate aminotransferase): enables, IEA; IBA
- AGXT2 (alanine--glyoxylate aminotransferase 2): enables, IEA; IBA
